# negative regulation of synapse pruning

Organism: Caenorhabditis elegans
Source: Gene Ontology annotations
Aspect: biological process
Evidence codes: IGI genetic interaction; IMP mutant phenotype

Any process that stops, prevents or reduces the frequency, rate or extent of synapse pruning.

Genes annotated directly (2):
- dmd-10 (Doublesex- and mab-3-related transcription factor dmd-10): involved in, IGI with dmd-5 (part of male anatomical structure morphogenesis) PMID:27144354
- dmd-5 (Doublesex- and mab-3-related transcription factor dmd-5): involved in, IMP (part of male anatomical structure morphogenesis) PMID:27144354

Identifier: GO:1905807
Synonyms: down regulation of synapse disassembly; down-regulation of synapse disassembly; downregulation of synapse disassembly
Parent terms: is a regulation of synapse pruning; is a negative regulation of synapse organization
Regulates: negatively regulates synapse pruning
